# cerebellum vermis lobule VII

Organism: Mus musculus
Source: Alliance of Genome Resources curated wild-type expression
Aspect: anatomical structure

Genes expressed here (22):
- Acp2 (acid phosphatase 2, lysosomal): (TS28, immunohistochemistry) PMID:23780826
- Aldoc (aldolase C, fructose-bisphosphate): (TS28, immunohistochemistry) PMID:21935935; (TS28, immunohistochemistry) PMID:23780826
- Calb1 (calbindin 1): (TS28, immunohistochemistry) PMID:38251865
- Cdkn1b (cyclin dependent kinase inhibitor 1B): (TS27, immunohistochemistry) PMID:38251865; (TS28, immunohistochemistry) PMID:25288019; 1 more
- Cntn1 (contactin 1): (TS27, immunohistochemistry) PMID:25820347
- Efnb1 (ephrin B1): (TS27, immunohistochemistry) PMID:10495276
- Efnb2 (ephrin B2): (TS27, immunohistochemistry) PMID:10495276
- Efnb3 (ephrin B3): (TS27, immunohistochemistry) PMID:10495276
- Epha3 (Eph receptor A3): (TS27, immunohistochemistry) PMID:10495276
- Epha4 (Eph receptor A4): (TS27, immunohistochemistry) PMID:10495276
- Epha5 (Eph receptor A5): (TS27, immunohistochemistry) PMID:10495276
- Epha7 (Eph receptor A7): (TS27, immunohistochemistry) PMID:10495276; (TS27, immunohistochemistry) PMID:10640695
- Etv4 (ets variant 4): (TS27, RNA in situ) PMID:19544582; (TS28, RNA in situ) PMID:19544582
- Etv5 (ets variant 5): (TS28, RNA in situ) PMID:19544582; (TS27, RNA in situ) PMID:19544582
- Fgf18 (fibroblast growth factor 18): (TS28, RNA in situ) PMID:19544582
- Fgf3 (fibroblast growth factor 3): (TS28, RNA in situ) PMID:19544582; (TS27, RNA in situ) PMID:19544582
- Fgf5 (fibroblast growth factor 5): (TS27, RNA in situ) PMID:19544582
- Fgf6 (fibroblast growth factor 6): (TS27, RNA in situ) PMID:19544582; (TS28, RNA in situ) PMID:19544582
- Fgf7 (fibroblast growth factor 7): (TS28, RNA in situ) PMID:19544582
- Foxp2 (forkhead box P2): (TS28, immunohistochemistry) PMID:38251865; (TS28, immunohistochemistry) PMID:21935935; 1 more
- Pcdh10 (protocadherin 10): (TS28, knock-in reporter) PMID:28542916
- Plcb4 (phospholipase C, beta 4): (TS27, immunohistochemistry) PMID:17436294; (TS28, immunohistochemistry) PMID:17436294

Identifier: EMAPA:35232
Parent terms: is a cerebellum vermis lobule
